# SM(d18:0/23:0)

Organism: Homo sapiens
Source: Harmonizome dataset HMDB Metabolites of Enzymes
Set type: metabolite
Association: protein-metabolite associations by manual literature curation
Measurement: association by literature curation

Genes (48):
- B3GALT5 (beta-1,3-galactosyltransferase 5)
- B3GAT1 (beta-1,3-glucuronyltransferase 1)
- B3GNT5 (UDP-GlcNAc:betaGal beta-1,3-N-acetylglucosaminyltransferase 5)
- CD1A (CD1a molecule)
- CD1B (CD1b molecule)
- CD1C (CD1c molecule)
- CD1D (CD1d molecule)
- CD1E (CD1e molecule)
- CPTP (ceramide-1-phosphate transfer protein)
- ENPP7 (ectonucleotide pyrophosphatase/phosphodiesterase 7)
- GBA2 (glucosylceramidase beta 2)
- GBGT1 (globoside alpha-1,3-N-acetylgalactosaminyltransferase 1 (FORS blood group))
- GLTP (glycolipid transfer protein)
- GLTPD2 (glycolipid transfer protein domain containing 2)
- GM2A (ganglioside GM2 activator)
- GPAA1 (glycosylphosphatidylinositol anchor attachment 1)
- LBP (lipopolysaccharide binding protein)
- NPC2 (NPC intracellular cholesterol transporter 2)
- PIGA (phosphatidylinositol glycan anchor biosynthesis class A)
- PIGB (phosphatidylinositol glycan anchor biosynthesis class B)
- PIGC (phosphatidylinositol glycan anchor biosynthesis class C)
- PIGF (phosphatidylinositol glycan anchor biosynthesis class F)
- PIGG (phosphatidylinositol glycan anchor biosynthesis class G (EMM blood group))
- PIGH (phosphatidylinositol glycan anchor biosynthesis class H)
- PIGK (phosphatidylinositol glycan anchor biosynthesis class K)
- PIGL (phosphatidylinositol glycan anchor biosynthesis class L)
- PIGM (phosphatidylinositol glycan anchor biosynthesis class M)
- PIGN (phosphatidylinositol glycan anchor biosynthesis class N)
- PIGO (phosphatidylinositol glycan anchor biosynthesis class O)
- PIGP (phosphatidylinositol glycan anchor biosynthesis class P)
- PIGQ (phosphatidylinositol glycan anchor biosynthesis class Q)
- PIGS (phosphatidylinositol glycan anchor biosynthesis class S)
- PIGT (phosphatidylinositol glycan anchor biosynthesis class T)
- PIGU (phosphatidylinositol glycan anchor biosynthesis class U)
- PIGV (phosphatidylinositol glycan anchor biosynthesis class V)
- PIGW (phosphatidylinositol glycan anchor biosynthesis class W)
- PIGX (phosphatidylinositol glycan anchor biosynthesis class X)
- PIGY (phosphatidylinositol glycan anchor biosynthesis class Y)
- PIGZ (phosphatidylinositol glycan anchor biosynthesis class Z (Gwada blood group))
- PLCD3 (phospholipase C delta 3)
- PLEKHA8 (pleckstrin homology domain containing A8)
- PLEKHA8P1 (pleckstrin homology domain containing A8 pseudogene 1)
- PSAP (prosaposin)
- SAMD8 (sterile alpha motif domain containing 8)
- SMPD1 (sphingomyelin phosphodiesterase 1)
- SMPD2 (sphingomyelin phosphodiesterase 2)
- SMPD3 (sphingomyelin phosphodiesterase 3)
- SMPD4 (sphingomyelin phosphodiesterase 4)

Link: http://www.hmdb.ca/metabolites/HMDB12093
